# Neurodegenerative Disorders

Organism: Homo sapiens
Source: DisGeNET, curated associations
Class: Disease or Syndrome

Associated genes (39):
- APP (amyloid beta precursor protein): score 0.40; CTD; 2 papers
- EPO (erythropoietin): score 0.40; CTD; 1 papers
- MAPT (microtubule associated protein tau): score 0.40; CTD; 2 papers
- NGF (nerve growth factor): score 0.40; CTD; 1 papers
- ATXN1 (ataxin 1): score 0.40; CTD; 1 papers
- SNCA (synuclein alpha): score 0.40; CTD; 4 papers
- SIRT1 (sirtuin 1): score 0.40; CTD; 2 papers
- HMOX1 (heme oxygenase 1): score 0.39; CTD; 3 papers
- PSEN1 (presenilin 1): score 0.39; CTD; 1 papers
- PANK2 (pantothenate kinase 2): score 0.39; CTD; 2 papers
- GDNF (glial cell derived neurotrophic factor): score 0.38; CTD; 1 papers
- HCRT (hypocretin neuropeptide precursor): score 0.37; CTD; 1 papers
- CRYAB (crystallin alpha B): score 0.36; CTD; 1 papers
- IL6 (interleukin 6): score 0.36; CTD; 1 papers
- GSTO1 (glutathione S-transferase omega 1): score 0.33; CTD; 1 papers
- IDO1 (indoleamine 2,3-dioxygenase 1): score 0.32; CTD; 1 papers
- TBCD (tubulin folding cofactor D): score 0.32; CTD; 1 papers
- TTC19 (tetratricopeptide repeat domain 19): score 0.32; CTD; 1 papers
- APOD (apolipoprotein D): score 0.31; CTD; 1 papers
- GSTM1 (glutathione S-transferase mu 1): score 0.31; CTD; 1 papers
- GSTM2 (glutathione S-transferase mu 2): score 0.31; CTD; 1 papers
- SERPINA1 (serpin family A member 1): score 0.31; CTD; 1 papers
- SELENOP (selenoprotein P): score 0.31; CTD; 1 papers
- SOD2 (superoxide dismutase 2): score 0.31; CTD; 3 papers
- FTH1 (ferritin heavy chain 1): score 0.30; CTD; 1 papers
- GPX3 (glutathione peroxidase 3): score 0.30; CTD; 1 papers
- GSR (glutathione-disulfide reductase): score 0.30; CTD; 1 papers
- GSTM4 (glutathione S-transferase mu 4): score 0.30; CTD; 1 papers
- GSTM5 (glutathione S-transferase mu 5): score 0.30; CTD; 1 papers
- MGST1 (microsomal glutathione S-transferase 1): score 0.30; CTD; 1 papers
- NGFR (nerve growth factor receptor): score 0.30; CTD; 1 papers
- PKD2 (polycystin 2, transient receptor potential cation channel): score 0.30; CTD; 1 papers
- SEPTIN5 (septin 5): score 0.30; CTD; 1 papers
- SPTAN1 (spectrin alpha, non-erythrocytic 1): score 0.30; CTD; 1 papers
- VIM (vimentin): score 0.30; CTD; 1 papers
- PDE8B (phosphodiesterase 8B): score 0.30; CTD; 1 papers
- KYNU (kynureninase): score 0.30; CTD; 1 papers
- INA (internexin neuronal intermediate filament protein alpha): score 0.30; CTD; 1 papers
- AGPAT3 (1-acylglycerol-3-phosphate O-acyltransferase 3): score 0.30; CTD; 1 papers

UMLS: C0524851
